Fibroblast, Olfactory neuroepithelium
Homo sapiens, CellMarker 2.0

Cell Ontology: CL:0000057
Papers: Single cell analysis of olfactory neurogenesis and differentiation in adult humans. Nature neuroscience 2020 (PMID 32066986)
Tissue: Olfactory neuroepithelium
Condition: normal

Marker genes (3):
- CLEC11A (C-type lectin domain containing 11A): experiment (PMID 32066986)
- DCN (decorin): experiment (PMID 32066986)
- LUM (lumican): experiment (PMID 32066986)
